# protein K48-linked ubiquitination (GO:0070936)

Organism: Danio rerio
Source: FishEnrichr library GO Biological Process 2018
Set type: genes annotated to a Gene Ontology biological process

Genes (14):
hace1 trim32 itcha lnx2b znrf1 ube2d1a rnf8 itchb peli1a rnf152 rnf146 peli1b ube2d1b klhl3
